negative regulation of dendritic cell antigen processing and presentation
Homo sapiens, miEAA, miRPathDB GO Biological process mature

microRNAs (1):
hsa-miR-155-5p
